cyclic-GMP-AMP hydrolase activity
Gallus gallus, Gene Ontology annotations

Catalysis of the reaction: cyclic GMP-AMP + 2 H2O = AMP + GMP.

Identifier: GO:0106177
Parent terms: is a hydrolase activity, acting on acid anhydrides, in phosphorus-containing anhydrides
Aspect: molecular function
Evidence codes: IBA biological aspect of ancestor; IEA electronic annotation

Genes annotated directly (2):
- ENPP1 (ectonucleotide pyrophosphatase/phosphodiesterase 1): enables, IBA; IEA
- ENPP3 (ectonucleotide pyrophosphatase/phosphodiesterase 3): enables, IEA
